OBSL1 (Homo sapiens): relations recorded in curated interaction databases (part 2 of 2)

OBSL1 interacts with NCBP3 (BioGRID) [PMID 24711643]; NCL (BioGRID) [PMID 24711643]; NCOA3 (HPRD) [PMID 15174051]; NCOA5 (BioGRID) [PMID 24711643]; NDC1 (BioGRID) [PMID 24711643]; NDEL1 (BioGRID) [PMID 31343991]; NEFL (BioGRID) [PMID 24711643]; NELL1 (IntAct/BioGRID) [PMID 28514442, 31343991, 33961781]; NEMF (BioGRID) [PMID 31343991]; NES (BioGRID) [PMID 24711643]; NFATC1 (IntAct/BioGRID) [PMID 28514442, 33961781]; NIFK (BioGRID) [PMID 24711643, 31343991]; NIPBL (BioGRID) [PMID 24711643]; NIPSNAP1 (BioGRID) [PMID 24711643]; NKRF (BioGRID) [PMID 24711643]; NLE1 (BioGRID) [PMID 24711643]; NLRC4 (HPRD) [PMID 15174051]; NMNAT1 (BioGRID) [PMID 31343991]; NOC2L (BioGRID) [PMID 24711643]; NOC4L (BioGRID) [PMID 24711643]; NOL10 (BioGRID) [PMID 31343991]; NOL11 (BioGRID) [PMID 24711643]; NOL6 (BioGRID) [PMID 24711643]; NOLC1 (BioGRID) [PMID 24711643]; NONO (BioGRID) [PMID 24711643].
OBSL1 interacts with NOP2 (BioGRID) [PMID 24711643]; NOP53 (BioGRID) [PMID 31343991]; NOP56 (BioGRID) [PMID 24711643, 31343991]; NOP58 (BioGRID) [PMID 24711643, 31343991]; NOTCH2 (BioGRID) [PMID 33961781]; NPHS1 (HPRD) [PMID 15174051]; NPM1 (BioGRID) [PMID 24711643]; NR5A2 (BioGRID) [PMID 31343991]; NUDT21 (BioGRID) [PMID 24711643]; NUMA1 (BioGRID) [PMID 24711643]; NUP107 (BioGRID) [PMID 24711643]; NUP133 (BioGRID) [PMID 24711643]; NUP153 (BioGRID) [PMID 24711643]; NUP155 (BioGRID) [PMID 24711643]; NUP160 (BioGRID) [PMID 24711643]; NUP188 (BioGRID) [PMID 24711643]; NUP205 (BioGRID) [PMID 24711643, 31343991]; NUP210 (BioGRID) [PMID 24711643]; NUP214 (BioGRID) [PMID 24711643]; NUP35 (BioGRID) [PMID 24711643]; NUP54 (BioGRID) [PMID 24711643]; NUP58 (BioGRID) [PMID 24711643]; NUP62 (BioGRID) [PMID 24711643]; NUP85 (BioGRID) [PMID 24711643]; NUP93 (BioGRID) [PMID 24711643].
OBSL1 interacts with NUP98 (BioGRID) [PMID 24711643]; NXF1 (BioGRID) [PMID 24711643]; OR2T6 (HPRD) [PMID 15174051]; OR3A2 (HPRD) [PMID 15174051]; OR8D2 (HPRD) [PMID 15174051]; OTUD4 (BioGRID) [PMID 29395067]; P2RX7 (BioGRID) [PMID 31343991]; PA2G4 (BioGRID) [PMID 24711643]; PABPC1 (BioGRID) [PMID 24711643]; PAK5 (IntAct/BioGRID) [PMID 28514442, 32707033, 33961781]; PALB2 (HPRD) [PMID 15174051]; PARP1 (BioGRID) [PMID 24711643]; PASK (BioGRID) [PMID 24778252]; PBRM1 (BioGRID) [PMID 24711643]; PCBP1 (BioGRID) [PMID 24711643]; PCBP2 (BioGRID) [PMID 24711643]; PCDH1 (HPRD) [PMID 15174051]; PCED1B (HPRD) [PMID 15174051]; PCGF5 (BioGRID) [PMID 31343991]; PCLO (BioGRID) [PMID 31343991]; PCM1 (BioGRID) [PMID 24711643]; PCMT1 (BioGRID) [PMID 24711643]; PCNA (BioGRID) [PMID 24711643]; PCNT (BioGRID) [PMID 24711643]; PDCD11 (BioGRID) [PMID 24711643].
OBSL1 interacts with PDCD5 (DIP) [PMID 21572988]; PDE4B (HPRD) [PMID 15174051]; PDIA3 (BioGRID) [PMID 24711643]; PDIA4 (BioGRID) [PMID 24711643]; PDIA6 (BioGRID) [PMID 24711643]; PDIK1L (BioGRID) [PMID 31343991]; PDLIM7 (BioGRID) [PMID 24711643]; PDS5B (BioGRID) [PMID 24711643]; PDZRN4 (HPRD) [PMID 15174051]; PEG3 (HPRD) [PMID 15174051]; PELP1 (BioGRID) [PMID 24711643]; PES1 (BioGRID) [PMID 24711643, 31343991]; PF4V1 (HPRD) [PMID 15174051]; PFDN5 (DIP) [PMID 21572988]; PFKFB4 (BioGRID) [PMID 31343991]; PFN1 (BioGRID) [PMID 24711643]; PHB1 (BioGRID) [PMID 24711643]; PHF8 (BioGRID) [PMID 31343991, 33961781]; PHGDH (BioGRID) [PMID 24711643]; PHIP (BioGRID) [PMID 24711643]; PHLDB2 (BioGRID) [PMID 31343991]; PIPSL (BioGRID) [PMID 31343991]; PKM (BioGRID) [PMID 24711643]; PLA2G4F (HPRD) [PMID 15174051]; PLAC1 (IntAct/BioGRID) [PMID 26186194, 28514442, 33961781].
OBSL1 interacts with PLAG1 (HPRD) [PMID 15174051]; PLEC (BioGRID) [PMID 24711643]; PLEKHA3 (BioGRID) [PMID 31343991]; PLEKHA4 (BioGRID) [PMID 31091453]; PLOD1 (BioGRID) [PMID 24711643]; PNN (BioGRID) [PMID 24711643]; POLD1 (BioGRID) [PMID 31343991]; POLDIP3 (BioGRID) [PMID 24711643]; POLQ (BioGRID) [PMID 31343991]; POLR1A (BioGRID) [PMID 31343991]; POLR1E (BioGRID) [PMID 31343991]; POLR1G (BioGRID) [PMID 31343991]; POLR2A (BioGRID) [PMID 24711643]; POLR2B (BioGRID) [PMID 24711643]; POLR2E (BioGRID) [PMID 24711643]; POLR3GL (IntAct/BioGRID) [PMID 28514442, 33961781]; POM121 (BioGRID) [PMID 24711643]; POM121C (BioGRID) [PMID 24711643]; POP1 (BioGRID) [PMID 31343991]; POTEE (BioGRID) [PMID 31343991]; POU6F2 (HPRD) [PMID 15174051]; PPAN (BioGRID) [PMID 24711643]; PPBP (HPRD) [PMID 15174051]; PPFIBP1 (BioGRID) [PMID 31343991]; PPIA (BioGRID) [PMID 24711643].
OBSL1 interacts with PPIB (BioGRID) [PMID 24711643]; PPIC (BioGRID) [PMID 33961781]; PPP1CA (BioGRID) [PMID 24711643]; PPP1R10 (BioGRID) [PMID 24711643]; PPP2R1A (BioGRID) [PMID 24711643]; PPP2R2A (BioGRID) [PMID 31343991]; PPP2R5A (BioGRID) [PMID 24711643]; PPP4R3A (BioGRID) [PMID 31343991]; PQBP1 (BioGRID) [PMID 24711643]; PRDM11 (BioGRID) [PMID 31343991]; PRDX1 (BioGRID) [PMID 24711643]; PRDX3 (BioGRID) [PMID 24711643]; PRG4 (HPRD) [PMID 15174051]; PRKAR1A (BioGRID) [PMID 31343991]; PRKDC (BioGRID) [PMID 24711643]; PRKRA (BioGRID) [PMID 31343991]; PRMT1 (BioGRID) [PMID 24711643]; PROSER2 (IntAct/BioGRID) [PMID 28514442, 33961781]; PRP4K (BioGRID) [PMID 24711643]; PRPF19 (BioGRID) [PMID 24711643]; PRPF3 (BioGRID) [PMID 24711643]; PRPF31 (BioGRID) [PMID 24711643]; PRPF38B (BioGRID) [PMID 31343991]; PRPF4 (BioGRID) [PMID 24711643]; PRPF40A (BioGRID) [PMID 24711643].
OBSL1 interacts with PRPF6 (BioGRID) [PMID 24711643]; PRPF8 (BioGRID) [PMID 24711643]; PRSS3 (HPRD) [PMID 15174051]; PRTN3 (BioGRID) [PMID 31343991]; PRUNE2 (BioGRID) [PMID 31343991]; PSIP1 (BioGRID) [PMID 24711643]; PSMA1 (BioGRID) [PMID 31343991]; PSMA2 (BioGRID) [PMID 31343991]; PSMA7 (BioGRID) [PMID 31343991]; PSMB1 (BioGRID) [PMID 31343991]; PSMB10 (BioGRID) [PMID 31343991]; PSMB2 (BioGRID) [PMID 31343991]; PSMB3 (BioGRID) [PMID 31343991]; PSMB4 (BioGRID) [PMID 31343991]; PSMB5 (BioGRID) [PMID 31343991]; PSMB6 (BioGRID) [PMID 31343991]; PSMB7 (BioGRID) [PMID 31343991]; PSMB8 (BioGRID) [PMID 31343991]; PSMB9 (BioGRID) [PMID 31343991]; PSMD11 (BioGRID) [PMID 31343991]; PSMD12 (BioGRID) [PMID 31343991]; PSMD2 (BioGRID) [PMID 24711643]; PSMD3 (BioGRID) [PMID 31343991]; PSMD6 (BioGRID) [PMID 31343991]; PSMD7 (BioGRID) [PMID 31343991].
OBSL1 interacts with PSPC1 (BioGRID) [PMID 24711643]; PTBP1 (BioGRID) [PMID 24711643]; PTPN21 (BioGRID) [PMID 28675297]; PTPRN2 (BioGRID) [PMID 31343991]; PUF60 (BioGRID) [PMID 24711643]; PUM3 (BioGRID) [PMID 24711643]; PWP1 (BioGRID) [PMID 31343991]; PWP2 (BioGRID) [PMID 24711643]; QTRT2 (HPRD) [PMID 15174051]; RAB2A (BioGRID) [PMID 34079125]; RACK1 (BioGRID) [PMID 24711643]; RAD50 (BioGRID) [PMID 24711643]; RAE1 (BioGRID) [PMID 24711643]; RAF1 (BioGRID) [PMID 36244648]; RALY (BioGRID) [PMID 24711643, 31343991]; RAN (BioGRID) [PMID 24711643]; RANBP2 (BioGRID/HPRD) [PMID 15174051, 24711643]; RANBP3 (HPRD) [PMID 15174051]; RANGAP1 (BioGRID) [PMID 24711643]; RARA (BioGRID) [PMID 24711643]; RBBP4 (BioGRID) [PMID 24711643, 33961781]; RBM10 (BioGRID) [PMID 24711643]; RBM12B (BioGRID) [PMID 24711643]; RBM14 (BioGRID) [PMID 24711643]; RBM15 (BioGRID) [PMID 24711643].
OBSL1 interacts with RBM17 (BioGRID) [PMID 24711643]; RBM19 (BioGRID) [PMID 31343991]; RBM25 (BioGRID) [PMID 24711643]; RBM28 (BioGRID) [PMID 24711643]; RBM34 (BioGRID) [PMID 31343991]; RBM39 (BioGRID) [PMID 24711643]; RBM4 (BioGRID) [PMID 24711643]; RBM42 (BioGRID) [PMID 31343991]; RBM4B (BioGRID) [PMID 31343991]; RBM8A (BioGRID) [PMID 24711643]; RBMX (BioGRID) [PMID 24711643]; RBX1 (BioGRID) [PMID 31343991, 33961781]; RCAN3 (IntAct/BioGRID) [PMID 26186194, 28514442, 33961781]; RCC1 (BioGRID) [PMID 24711643]; RCC2 (BioGRID) [PMID 24711643]; RESF1 (HPRD) [PMID 15174051]; RET (BioGRID) [PMID 24711643]; RFC1 (BioGRID) [PMID 31343991]; RFC5 (BioGRID) [PMID 31343991]; RHOJ (BioGRID) [PMID 31871319]; RIF1 (BioGRID) [PMID 24711643]; RLF (HPRD) [PMID 15174051]; RNPS1 (BioGRID) [PMID 24711643]; RPF2 (BioGRID) [PMID 24711643, 31343991]; RPL10A (BioGRID) [PMID 24711643].
OBSL1 interacts with RPL11 (BioGRID) [PMID 24711643]; RPL12 (BioGRID) [PMID 24711643]; RPL13 (BioGRID) [PMID 24711643]; RPL14 (BioGRID) [PMID 24711643]; RPL15 (BioGRID) [PMID 24711643]; RPL18 (BioGRID) [PMID 24711643]; RPL19 (BioGRID) [PMID 24711643]; RPL23A (BioGRID) [PMID 24711643]; RPL26L1 (BioGRID) [PMID 31343991]; RPL3 (BioGRID) [PMID 24711643]; RPL36AL (BioGRID) [PMID 31343991]; RPL37 (BioGRID) [PMID 31343991]; RPL5 (BioGRID) [PMID 24711643]; RPL6 (BioGRID) [PMID 24711643]; RPL7 (BioGRID) [PMID 24711643]; RPL7A (BioGRID) [PMID 24711643]; RPL7L1 (BioGRID) [PMID 24711643]; RPL8 (BioGRID) [PMID 24711643]; RPLP0 (BioGRID) [PMID 24711643]; RPN1 (BioGRID) [PMID 31343991]; RPS2 (BioGRID) [PMID 24711643]; RPS3A (BioGRID) [PMID 24711643]; RPS4X (BioGRID) [PMID 24711643]; RPS6 (BioGRID) [PMID 24711643]; RPS8 (BioGRID) [PMID 24711643].
OBSL1 interacts with RPS9 (BioGRID) [PMID 24711643]; RPSA (BioGRID) [PMID 24711643]; RPUSD4 (BioGRID) [PMID 31343991]; RRP1 (BioGRID) [PMID 24711643]; RRP12 (BioGRID) [PMID 24711643, 31343991]; RRP15 (BioGRID) [PMID 24711643]; RRP1B (BioGRID) [PMID 24711643]; RRP36 (BioGRID) [PMID 24711643]; RRP9 (BioGRID) [PMID 24711643]; RRS1 (BioGRID) [PMID 24711643]; RSBN1L (BioGRID) [PMID 31343991]; RSL1D1 (BioGRID) [PMID 24711643]; RSPH1 (IntAct) [PMID 35914814]; RSPH6A (BioGRID) [PMID 33961781]; RTCB (BioGRID) [PMID 24711643]; RTRAF (BioGRID) [PMID 24711643, 31343991]; RTTN (BioGRID) [PMID 31343991]; RUVBL1 (BioGRID) [PMID 24711643]; RUVBL2 (BioGRID) [PMID 24711643]; RYR2 (HPRD) [PMID 15174051]; SACS (HPRD) [PMID 15174051]; SAFB (BioGRID) [PMID 24711643]; SAFB2 (BioGRID) [PMID 24711643]; SART1 (BioGRID) [PMID 24711643]; SCAF1 (BioGRID/HPRD) [PMID 15174051, 24711643].
OBSL1 interacts with SCAF4 (BioGRID) [PMID 24711643]; SCIN (BioGRID) [PMID 24711643]; SCN5A (HPRD) [PMID 15174051]; SCRIB (BioGRID) [PMID 24711643]; SCYL2 (BioGRID) [PMID 31343991]; SDAD1 (BioGRID) [PMID 31343991]; SEC22B (BioGRID) [PMID 24711643]; SEC23A (BioGRID) [PMID 24711643]; SEC24C (BioGRID) [PMID 24711643]; SEC61B (HPRD) [PMID 15174051]; SELENOP (BioGRID) [PMID 31343991]; SEMA5B (BioGRID) [PMID 31343991]; SEMA6C (HPRD) [PMID 15174051]; SEPTIN12 (IntAct) [PMID 25775403]; SEPTIN9 (BioGRID) [PMID 24711643]; SERPING1 (HPRD) [PMID 15174051]; SERPINH1 (BioGRID) [PMID 24711643]; SETX (HPRD) [PMID 15174051]; SF1 (BioGRID) [PMID 24711643, 31343991]; SF3A1 (BioGRID) [PMID 24711643]; SF3A2 (BioGRID) [PMID 24711643]; SF3A3 (BioGRID) [PMID 24711643]; SF3B1 (BioGRID) [PMID 24711643]; SF3B2 (BioGRID) [PMID 24711643]; SF3B3 (BioGRID) [PMID 24711643].
OBSL1 interacts with SFPQ (BioGRID) [PMID 24711643]; SGO2 (HPRD) [PMID 15174051]; SH3BP2 (BioGRID) [PMID 31343991]; SH3BP5 (HPRD) [PMID 15174051]; SHMT2 (BioGRID) [PMID 24711643]; SHROOM3 (BioGRID) [PMID 31343991]; SIK2 (BioGRID) [PMID 31343991]; SIPA1L2 (BioGRID) [PMID 31343991]; SKP1 (DIP/BioGRID) [PMID 21572988, 31343991]; SLA2 (HPRD) [PMID 15174051]; SLC12A2 (BioGRID) [PMID 31343991]; SLC1A5 (HPRD) [PMID 15174051]; SLC25A13 (HPRD) [PMID 15174051]; SLC25A3 (BioGRID) [PMID 31343991]; SLC25A5 (BioGRID) [PMID 24711643]; SLC7A6OS (BioGRID) [PMID 28561026]; SLC9A8 (HPRD) [PMID 15174051]; SLC9C1 (BioGRID) [PMID 31343991]; SLTM (BioGRID) [PMID 24711643]; SMARCA4 (BioGRID) [PMID 24711643]; SMARCA5 (BioGRID) [PMID 24711643]; SMARCC2 (BioGRID) [PMID 24711643]; SMC1A (BioGRID) [PMID 24711643]; SMC3 (BioGRID) [PMID 24711643]; SMCHD1 (BioGRID) [PMID 24711643].
OBSL1 interacts with SMU1 (BioGRID) [PMID 24711643, 29507117]; SND1 (BioGRID) [PMID 24711643]; SNPH (BioGRID) [PMID 31343991]; SNRNP200 (BioGRID) [PMID 24711643]; SNRNP40 (BioGRID) [PMID 24711643]; SNRNP70 (BioGRID) [PMID 24711643]; SNRPA (BioGRID) [PMID 24711643, 31343991]; SNRPA1 (BioGRID) [PMID 24711643]; SNRPB (BioGRID) [PMID 24711643]; SNRPB2 (BioGRID) [PMID 24711643]; SNRPD1 (BioGRID) [PMID 24711643]; SNRPD3 (BioGRID) [PMID 24711643]; SNRPE (BioGRID) [PMID 24711643]; SNRPGP15 (BioGRID) [PMID 24711643]; SNW1 (BioGRID) [PMID 24711643]; SNX29 (BioGRID) [PMID 31343991]; SNX9 (BioGRID) [PMID 24711643]; SON (BioGRID) [PMID 24711643]; SORBS3 (HPRD) [PMID 15174051]; SPAST (HPRD) [PMID 15174051]; SPATA31A7 (HPRD) [PMID 15174051]; SPATS2L (BioGRID) [PMID 31343991]; SPEN (BioGRID) [PMID 24711643]; SPIN4 (BioGRID) [PMID 31343991]; SPTBN2 (BioGRID) [PMID 24711643, 31343991].
OBSL1 interacts with SRCAP (BioGRID) [PMID 24711643]; SRRM1 (BioGRID) [PMID 24711643]; SRRM2 (BioGRID) [PMID 24711643]; SRRT (BioGRID) [PMID 24711643]; SRSF1 (BioGRID) [PMID 24711643]; SRSF10 (BioGRID) [PMID 24711643]; SRSF11 (BioGRID) [PMID 24711643]; SRSF2 (BioGRID) [PMID 24711643]; SRSF3 (BioGRID) [PMID 24711643]; SRSF6 (BioGRID) [PMID 24711643]; SRSF7 (BioGRID) [PMID 24711643]; SRSF9 (BioGRID) [PMID 24711643]; SSRP1 (BioGRID) [PMID 24711643]; ST13 (HPRD) [PMID 15174051]; STAG2 (BioGRID) [PMID 24711643]; STAU2 (BioGRID) [PMID 31343991]; STOML2 (BioGRID) [PMID 24711643]; STRBP (BioGRID) [PMID 24711643]; SUGP2 (BioGRID) [PMID 24711643]; SUMO1 (BioGRID) [PMID 24711643]; SUN1 (BioGRID) [PMID 24711643]; SUPT16H (BioGRID) [PMID 24711643]; SUPT5H (BioGRID) [PMID 24711643]; SUPT6H (BioGRID) [PMID 24711643]; SUZ12 (BioGRID) [PMID 27634302].
OBSL1 interacts with SYNCRIP (BioGRID) [PMID 24711643]; SYNE1 (BioGRID) [PMID 24711643]; SYNE2 (BioGRID) [PMID 24711643]; TAF15 (BioGRID) [PMID 24711643]; TAGLN2 (BioGRID) [PMID 24711643]; TANK (IntAct/BioGRID) [PMID 30561431, 31343991]; TASOR2 (BioGRID) [PMID 31343991]; TBKBP1 (IntAct/BioGRID) [PMID 21903422]; TBL3 (BioGRID) [PMID 24711643, 31343991]; TCF20 (BioGRID) [PMID 24711643]; TCF25 (BioGRID) [PMID 31343991]; TCOF1 (BioGRID) [PMID 24711643]; TCP1 (BioGRID) [PMID 24711643]; TEX10 (BioGRID) [PMID 24711643]; TFB1M (BioGRID) [PMID 31343991]; TGFB1 (BioGRID) [PMID 31343991]; THOC1 (BioGRID) [PMID 24711643]; THOC2 (BioGRID) [PMID 24711643]; THRAP3 (BioGRID/HPRD) [PMID 15174051, 24711643]; TIAL1 (BioGRID) [PMID 24711643]; TIAM1 (HPRD) [PMID 15174051]; TIMM50 (BioGRID) [PMID 24711643]; TJP1 (BioGRID) [PMID 24711643]; TJP2 (BioGRID) [PMID 24711643]; TLN1 (BioGRID) [PMID 24711643].
OBSL1 interacts with TLN2 (HPRD) [PMID 15174051]; TMA16 (BioGRID) [PMID 31343991]; TMEM115 (HPRD) [PMID 15174051]; TMEM74 (BioGRID) [PMID 33961781]; TMPO (BioGRID) [PMID 24711643, 31343991]; TNFRSF1B (BioGRID) [PMID 33961781]; TNPO1 (BioGRID) [PMID 24711643]; TNS2 (BioGRID) [PMID 25814554]; TOP1 (BioGRID) [PMID 24711643]; TOP2A (BioGRID) [PMID 24711643]; TOP2B (BioGRID) [PMID 24711643]; TP53 (IntAct/BioGRID) [PMID 22653443, 23443559, 24711643, 25609649, 31152661]; TPI1 (BioGRID) [PMID 24711643]; TPM3 (BioGRID) [PMID 24711643]; TPR (BioGRID) [PMID 24711643]; TRA2A (BioGRID) [PMID 24711643]; TRA2B (BioGRID) [PMID 24711643]; TRAP1 (BioGRID) [PMID 24711643]; TRAPPC11 (HPRD) [PMID 15174051]; TRIM28 (BioGRID) [PMID 24711643]; TRIM56 (BioGRID) [PMID 31343991]; TRIM67 (BioGRID) [PMID 36215168]; TRIP12 (BioGRID) [PMID 24711643]; TRIP13 (DIP) [PMID 21572988]; TRMT1L (BioGRID) [PMID 31343991].
OBSL1 interacts with TRRAP (BioGRID) [PMID 24711643]; TSC22D1 (HPRD) [PMID 15174051]; TSGA10 (BioGRID) [PMID 20797700]; TTC29 (IntAct/BioGRID) [PMID 26186194, 28514442, 33961781]; TTN (IntAct/DIP/HPRD) [PMID 15174051, 20133654, 20489725]; TTPAL (HPRD) [PMID 15174051]; TTR (HPRD) [PMID 15174051]; TUBA1B (BioGRID) [PMID 24711643]; TUBA4A (BioGRID) [PMID 24711643, 31343991]; TUBB2A (BioGRID) [PMID 31343991]; TUBB2B (BioGRID) [PMID 24711643]; TUBB4B (BioGRID) [PMID 24711643]; TUFM (BioGRID) [PMID 24711643]; TULP3 (IntAct/BioGRID) [PMID 28514442, 33187986, 33961781]; TUT7 (BioGRID) [PMID 31343991]; TXNDC5 (BioGRID) [PMID 31343991]; U2AF1 (BioGRID) [PMID 24711643]; U2AF2 (BioGRID) [PMID 24711643]; U2SURP (BioGRID) [PMID 24711643]; UBA1 (BioGRID) [PMID 24711643]; UBAP2L (BioGRID) [PMID 24711643]; UBC (BioGRID) [PMID 24711643]; UBTF (BioGRID) [PMID 24711643]; UHRF1 (BioGRID) [PMID 24711643]; ULK2 (IntAct) [PMID 20562859].
OBSL1 interacts with URB1 (BioGRID) [PMID 24711643]; URB2 (BioGRID) [PMID 24711643]; USP39 (BioGRID) [PMID 24711643]; UTP14A (BioGRID) [PMID 24711643]; UTP20 (BioGRID) [PMID 24711643]; UTP3 (BioGRID) [PMID 31343991]; UTP4 (BioGRID) [PMID 24711643]; UTP6 (BioGRID) [PMID 24711643]; UTRN (BioGRID) [PMID 24711643]; VBP1 (DIP) [PMID 21572988]; VCP (BioGRID) [PMID 24711643]; VDAC3 (BioGRID) [PMID 24711643]; VPS35 (BioGRID) [PMID 35271311]; WBP11 (BioGRID) [PMID 24711643]; WDR12 (BioGRID) [PMID 31343991]; WDR18 (BioGRID) [PMID 24711643]; WDR3 (BioGRID) [PMID 24711643]; WDR36 (BioGRID) [PMID 24711643, 31343991]; WDR4 (BioGRID) [PMID 31343991]; WDR43 (BioGRID) [PMID 24711643]; WDR46 (BioGRID) [PMID 24711643]; WDR75 (BioGRID) [PMID 24711643]; XAB2 (BioGRID) [PMID 24711643]; XPNPEP3 (BioGRID) [PMID 24711643]; XPO1 (BioGRID) [PMID 24711643].
OBSL1 interacts with XRCC5 (BioGRID) [PMID 24711643]; XRCC6 (BioGRID) [PMID 24711643]; XRN2 (BioGRID) [PMID 24711643]; YBX1 (BioGRID) [PMID 24711643]; YLPM1 (BioGRID) [PMID 24711643]; YTHDC1 (BioGRID) [PMID 31343991]; YWHAE (BioGRID) [PMID 24711643, 35271311]; YWHAQ (BioGRID) [PMID 24711643, 31343991]; YWHAZ (BioGRID) [PMID 24711643]; ZC3H11A (BioGRID) [PMID 24711643]; ZC3H14 (BioGRID) [PMID 24711643]; ZC3H4 (BioGRID) [PMID 24711643]; ZC3H7B (BioGRID) [PMID 31343991]; ZFR (BioGRID) [PMID 24711643, 31343991]; ZNF12 (BioGRID) [PMID 31343991]; ZNF22 (BioGRID) [PMID 31343991]; ZNF232 (HPRD) [PMID 15174051]; ZNF292 (HPRD) [PMID 15174051]; ZNF326 (BioGRID) [PMID 24711643]; ZNF611 (BioGRID) [PMID 31343991]; ZNF638 (BioGRID) [PMID 24711643]; ZNF764 (IntAct/BioGRID) [PMID 28514442, 33961781]; ZRANB2 (BioGRID) [PMID 31343991]; ZSCAN5A (IntAct/BioGRID) [PMID 28514442, 33961781]; ZYX (BioGRID) [PMID 31343991].
OBSL1 is in a complex with ANKRA2 (CORUM) [PMID 25752541]; CCDC8 (IntAct/CORUM) [PMID 14681455, 24793695, 25752541, 31343991]; CUL7 (IntAct/CORUM) [PMID 14681455, 21572988, 24793695, 25752541, 31343991]; CUL9 (CORUM) [PMID 24793695]; FBXW8 (CORUM) [PMID 24793695]; RBX1 (CORUM) [PMID 24793695]; TP53 (CORUM) [PMID 24793695].